microRNA set: Muscle Cells
Species: Mus musculus
Database: miEAA, miRWalk Organs mature

microRNAs (19):
- mmu-miR-322-5p
- mmu-miR-100-5p
- mmu-miR-26a-5p
- mmu-miR-125b-5p
- mmu-miR-16-5p
- mmu-miR-21a-5p
- mmu-miR-696
- mmu-miR-100-3p
- mmu-miR-143-3p
- mmu-miR-494-3p
- mmu-miR-15b-5p
- mmu-miR-214-3p
- mmu-miR-195a-5p
- mmu-miR-1a-3p
- mmu-miR-145a-5p
- mmu-miR-486a-5p
- mmu-miR-130a-3p
- mmu-miR-10a-3p
- mmu-miR-10a-5p
